CTD Gene-Chemical Interactions
Organism: Homo sapiens
Source: Harmonizome
Chemical-gene interactions curated from literature

AR (tyrphostin A23)
DRD2 (cyclo(leucylglycine))
UGT2B15 (menthol glucuronide)
ALOX5, PTGS1 (Receptors, IgG)
CTNNB1, GSK3B, HBEGF, PTGS2 (apple polyphenol extract)
H2AX, MGMT (Antineoplastic Agents, Alkylating)
SLC22A2 (Hyoscyamine)
AHR (benzo(a)fluorene; A fluorene that has formula C17H12. (Chemical Entities of Biological Interest Ontology, CHEBI_82402))
CAT, CRP, IL10, PARP1 (Vancomycin; A complex glycopeptide from Streptomyces orientalis. It inhibits a specific step in the synthesis of the peptidoglycan layer in the Gram-positive bacteria Staphylococcus aureus and Clostridium difficile. (Chemical Entities of Biological Interest Ontology, CHEBI_28001))
CYP2E1, GLUD1 (methylethyl ketone)
ESR1, GSTP1 (Equilin; A 17-oxo steroid that has formula C18H20O2. (Chemical Entities of Biological Interest Ontology, CHEBI_42309))
F2 (dabigatran etexilate)
EGFR (Antibiotics, Antineoplastic)
CFTR, DRD2, DRD3, KCNN4, NQO1 (benzo(f)quinoline)
P2RY12 (Ticagrelor)
CXCL8, F11R, TNF (CpG ODN 2006)
EDN3, TBXA2R (S 145)
PGR (Ammonium Sulfate)
SLC12A2, SLC22A4 (methanethiosulfonate ethylammonium)
CFTR, SUMO1 (Gonadotropins)
HPRT1 (1-(2-hydroxyethyl)-1-nitrosourea)
AKR1B1, AKR1B10, ALDH2 (2,3-butylene glycol)
TP53 (monomethyl succinate; A dicarboxylic acid monoester that is succinic acid in which one of the carboxy groups has been converted to its methyl ester. (Chemical Entities of Biological Interest Ontology, CHEBI_75146))
NGF (Vindesine)
CHRNA10, CHRNA9, CYP1A1, CYP2A6, CYP2E1 (2-xylene)
ANXA5, CASP3, CASP7, CASP8, CASP9, HIF1A (salicylaldehyde isonicotinoyl hydrazone)
ALB (norelgestromin)
SELPLG (5-acetylneuraminyl-(2-3)-galactosyl-(1-4)-(fucopyranosyl-(1-3))-N-acetylglucosamine)
CNR1 (1,3-dihydroxypropan-2-yl 11-(2-hexyl-5-hydroxyphenoxy)undecanoate)
F10, F2, F9, JUN, TIMP3 (Pentosan Sulfuric Polyester)
